Organism: Rattus norvegicus
Source: Rat Genome Database disease ontology annotations
Evidence codes: IEP expression pattern; ISO sequence orthology

Genes annotated directly (12):
- Magel2 (MAGE family member L2): ISO from ClinVar PMID:25473036
- Rnaseh2a (ribonuclease H2, subunit A): ISO from ClinVar PMID:21454563
- Kmt2d (lysine methyltransferase 2D): ISO from ClinVar PMID:21280141
- Crebbp (CREB binding lysine acetyltransferase): ISO from ClinVar PMID:25741868
- Tubb3 (tubulin, beta 3 class III): ISO from ClinVar PMID:25741868
- Pla2g2a (phospholipase A2 group IIA): susceptibility, ISO PMID:20463618
- Col4a5 (collagen type IV alpha 5 chain): ISO from ClinVar PMID:10094548
- Camp (cathelicidin antimicrobial peptide): ameliorates, ISO PMID:15645239
- Gnas (GNAS complex locus): ISO from ClinVar PMID:21525160
- Hfe (homeostatic iron regulator): ISO from ClinVar PMID:25741868
- Il27 (interleukin 27): ISO PMID:22766719; ISO PMID:31818960
- Crp (C-reactive protein): treatment, IEP PMID:15645239

Disease: Neonatal Sepsis
Blood infection that occurs in an infant younger than 90 days old. Early-onset sepsis is seen in the first week of life and most often appears within 24 hours of birth. Late-onset occurs after 1 week and before 3 months of age.
Identifier: DOID:9001934
Synonyms: Neonatal Early-Onset Sepses; Neonatal Early Onset Sepsis; Neonatal Late-Onset Sepses; Neonatal Late Onset Sepsis; Neonatal Sepses
Parent terms: is a Infant, Newborn, Diseases; is a Sepsis
